Organism: Xenopus laevis
Source: Gene Ontology annotations
Aspect: biological process
Evidence codes: IEA electronic annotation

Genes annotated directly: acts upstream of or within, IEA (37):
- aldoa.L (aldolase, fructose-bisphosphate A L homeolog)
- aldoa.S (aldolase, fructose-bisphosphate A S homeolog)
- aldob.L (aldolase, fructose-bisphosphate B L homeolog)
- aldob.S (aldolase, fructose-bisphosphate B S homeolog)
- aldoc.L (aldolase, fructose-bisphosphate C L homeolog)
- bpgm.L (bisphosphoglycerate mutase L homeolog)
- bpgm.S (bisphosphoglycerate mutase S homeolog)
- eno1.L (enolase 1 L homeolog)
- eno1.S (enolase 1 S homeolog)
- eno3.L (enolase 3 (beta, muscle) L homeolog)
- eno4.L (enolase 4 L homeolog)
- gapdh.L (glyceraldehyde-3-phosphate dehydrogenase L homeolog)
- gapdh.S (glyceraldehyde-3-phosphate dehydrogenase S homeolog)
- gck.L (glucokinase (hexokinase 4) L homeolog)
- gpi.L (glucose-6-phosphate isomerase L homeolog)
- gpi.S (glucose-6-phosphate isomerase S homeolog)
- hk1.L (hexokinase 1 L homeolog)
- hk3.L (hexokinase 3 L homeolog)
- hk3.S (hexokinase 3 S homeolog)
- hkdc1.L (hexokinase domain containing 1 L homeolog)
- hkdc1.S (hexokinase domain containing 1 S homeolog)
- pfkm.L (phosphofructokinase, muscle L homeolog)
- pfkm.S (phosphofructokinase, muscle S homeolog)
- pfkp.L (phosphofructokinase, platelet L homeolog)
- pfkp.S (phosphofructokinase, platelet S homeolog)
- pgam1.L (phosphoglycerate mutase 1 L homeolog)
- pgam1.S (phosphoglycerate mutase 1 S homeolog)
- pgam2.L (phosphoglycerate mutase 2 L homeolog)
- pgam2.S (phosphoglycerate mutase 2 S homeolog)
- pgk1.L (phosphoglycerate kinase 1 L homeolog)
- pgk1.S (phosphoglycerate kinase 1 S homeolog)
- pklr.L (pyruvate kinase L/R L homeolog)
- pklr.S (pyruvate kinase L/R S homeolog)
- pkm.L (pyruvate kinase M1/2 L homeolog)
- pkm.S (pyruvate kinase M1/2 S homeolog)
- tpi1.L (triosephosphate isomerase 1 L homeolog)
- tpi1.S (triosephosphate isomerase 1 S homeolog)

Further genes annotated to more specific terms (1):
- foxk2.L (forkhead box K2 L homeolog)

GO term: glycolytic process
The chemical reactions and pathways resulting in the breakdown of a carbohydrate into pyruvate, with the concomitant production of a small amount of ATP and the reduction of NAD(P) to NAD(P)H. Glycolysis begins with the metabolism of a carbohydrate to generate products that can enter the pathway and ends with the production of pyruvate. Pyruvate may be converted to acetyl-coenzyme A, ethanol, lactate, or other small molecules.
Identifier: GO:0006096
Parent terms: is a pyruvate metabolic process; is a generation of precursor metabolites and energy; is a carbohydrate catabolic process; is a pyridine nucleotide catabolic process; is a ADP catabolic process; is a ATP metabolic process; is a nicotinamide nucleotide metabolic process; part of aerobic respiration
Child terms with annotated genes: glycolytic process through fructose-6-phosphate (1)
